SNUC5 LARGE INTESTINE TenPx40
Homo sapiens, Enrichr library CCLE Proteomics 2020

Set type: proteins with high abundance in a cell line or tissue by mass spectrometry
Resource: https://portals.broadinstitute.org/ccle

Genes (344):
AKAP6, VPS39, TAF3, NFIL3, TOR1AIP1, HS3ST1, GOLM2, PGM5, RAB11FIP1, RTF1, LIN7C, ING3, HEXB, NSG2, ZNF749, CADM4, SPIN4, DCAF12L1, TRMU, RBAK, CEP128, AFF4, HCFC1, KDSR, ESF1,
CCDC85C, MED22, MED13L, SENP6, CHST2, ESS2, CRB2, EHF, UQCR10, RUNX1, NHSL3, SSR1, PRPF6, ETV5, POLH, LRP11, HEXIM1, ALX1, B3GNT2, RASIP1, MICALL2, ZNF609, EVPL, WRNIP1, MST1R,
TIMP1, NCAPD3, HTATSF1, OTUD4, ERLEC1, DIDO1, HOXB7, TSHZ1, MED15, CGN, TCF20, AMT, TLR3, PCGF3, IL2RG, SRRM2, RCN1, LAMB3, ABHD10, AKAP1, HOMER1, FBXO38, PHF3, OTUD7B, MARVELD3,
TNFRSF10B, RDH13, ETV6, HSP90B1, NUCB1, POLR1F, EXPH5, RAB11FIP2, GNPTAB, TRA2A, CSGALNACT2, PLRG1, MSI1, MAX, LMTK2, FOSL1, ARID1B, SUPT7L, PLEKHN1, LAMA3, TTC19, ETAA1, MAF1, RANBP9, UACA,
MORC2, CENPK, INTS13, CCDC82, GPATCH8, PLLP, ANKRD46, JPH1, TPRN, CPOX, RBM27, RBMS2, MYOM2, PALS1, PPIL4, METTL16, LRRC1, CASP8AP2, CA5B, EPHA2, RBM18, GJB3, RAPGEF2, NDUFAF8, STAC,
ZNF446, TJP1, CLN6, NCOR2, TSPAN1, APC, BHLHE40, NFRKB, TSKU, TCOF1, TRIM8, KIF26A, MGA, VILL, SFT2D1, DDX17, TSPAN9, IMMT, CCDC18, CNNM4, POLR1H, SCEL, RAVER2, SHROOM3, GID8,
CLDN12, MED8, SLMAP, DIS3L2, PAXBP1, MUC4, NSDHL, PLXNB1, TXNL4A, SLC7A6, BCL9L, RASGRP2, CLMN, NUP98, NAB1, CCNT1, LOXL4, ATL2, PNISR, EPC1, BLM, MAML2, LGMN, MAT1A, ORC2,
NOTCH1, TMEM106C, ERCC8, FOXJ2, CDKN1A, ATN1, DGLUCY, MORC3, IL17RC, COPRS, NEMP2, HDHD5, SPTLC2, ZNF574, CBARP, PITX1, SALL4, DGKE, TICAM2, KIAA0753, TM2D3, MICAL3, ETV3, RTN4R, ITGA6,
BAP1, ODF2, DEPDC1B, RPRD1B, ERICH1, LEO1, FPGT, AREG, TMLHE, MED13, PPP1R15A, SPARCL1, GABPA, GFER, PLBD1, DCAF10, APH1B, TAF1, HBG1, CCDC180, GPR161, COL13A1, LRRC8B, SIX4, F2RL1,
MT1E, NCAPH2, ZNF845, SRRT, ZCCHC8, C3orf52, GTF2H1, NUP50, XBP1, TGIF1, SPRED1, SHH, WBP4, CCDC69, CDPF1, MRFAP1, CIZ1, QSER1, LPCAT2, CDK11A, MED25, NFYB, PCDHGB3, E2F8, HOXB9,
DNAJB14, USP42, SACK1B, CES3, NECTIN2, SLC39A10, MTX3, CCDC126, COQ7, PDP1, POLR1C, HLA-DOA, HRC, EPHA6, ARHGAP21, KCNQ1, PIAS2, FBRSL1, PAF1, ACO2, SLC30A6, TDRD3, KIAA0930, SPTLC1, GALNT5,
ARHGAP32, NEIL1, FOXK1, SMARCAD1, NFIB, SNIP1, MAFF, STAG1, RSRC2, HOXB8, ZNF592, TAF9, ZDBF2, CCNE1, RTBDN, MISP, EFNB2, PKNOX1, STRN, POLL, USP12, HOXB6, KLF5, SAV1, KMT2B,
PHF14, FRAS1, MAMLD1, ANGEL2, KAT7, ZDHHC21, RALBP1, COQ3, BCLAF1, COBL, PRSS1, HEBP1, UBN1, MED12, SACK1H, ZGPAT, TOR1AIP2, POLDIP3, TMF1, TAF5L, CLINT1, PNN, ANLN, FGFBP1, ZNF738,
MED6, ARID4B, PITPNM3, NT5DC3, SDF2L1, TFIP11, DGCR2, FAM169A, MED1, CHCHD6, C6orf132, SELENOM, PPM1D, SLC7A5, KIAA1671, HOXD9, OXSM, NUP54, TLE2
